Gene list: HS940-T
Species: Homo sapiens
Database: Harmonizome dataset COSMIC Cell Line Gene CNV Profiles
Description: disease: malignant melanoma (Cell Line Ontology, CLO_0004245)
Set type: cell line
Association: gene-cell line associations by copy number variation of gene across cell lines
Measurement: copy number variation by microarray

Low copy number (12):
- MORF4L2 (mortality factor 4 like 2)
- MORF4L2-AS1 (MORF4L2 antisense RNA 1)
- GLRA4 (glycine receptor alpha 4 (pseudogene))
- TCEAL4 (transcription elongation factor A like 4)
- TMEM31 (transmembrane protein 31)
- TCEAL3 (transcription elongation factor A like 3)
- TCEAL1 (transcription elongation factor A like 1)
- RAB40A (RAB40A, member RAS oncogene family)
- PLP1 (proteolipid protein 1)
- RAB9B (RAB9B, member RAS oncogene family)
- BEX3 (brain expressed X-linked 3)
- DIAPH2 (diaphanous related formin 2)
